Organism: Homo sapiens
Source: DIANA-TarBase v9

Targets supported by qCLASH (1):
KPNB1

microRNA: hsa-miR-6729-3p
